microRNA set: mir-1306
Organism: Sus scrofa
Source: miEAA, miRBase Family precursor

microRNAs (1):
- ssc-mir-1306
